Plummer Vinson syndrome
Homo sapiens, Enrichr library Rare Diseases AutoRIF Gene Lists

Set type: genes associated with a disease
Resource: https://amp.pharm.mssm.edu/geneshot/

Genes (16):
BAD, BOLL, C5, C6, CBLIF, GK, IDE, JAK2, MAL, MARS1, MKI67, NODAL, PTEN, RAN, SRI, TSHR
